metabolic syndrome x
Homo sapiens, Harmonizome dataset DISEASES Experimental Gene-Disease Association Evidence Scores

OMIM mapping confirmed by DO. [SN]. (Human Disease Ontology, DOID_14221)

Set type: disease
Association: gene-disease associations by integrating evidence from experimental studies
Measurement: genetic association by data aggregation from genome-wide association and other genetic association studies

Genes (33):
- CETP (cholesteryl ester transfer protein)
- ZPR1 (ZPR1 zinc finger)
- G6PC2 (glucose-6-phosphatase catalytic subunit 2)
- SPC25 (SPC25 component of NDC80 kinetochore complex)
- LIPC (lipase C, hepatic type)
- GCKR (glucokinase regulator)
- MTNR1B (melatonin receptor 1B)
- LPL (lipoprotein lipase)
- GCK (glucokinase)
- MLXIPL (MLX interacting protein like)
- CAMK2B (calcium/calmodulin dependent protein kinase II beta)
- APOB (apolipoprotein B)
- EDC4 (enhancer of mRNA decapping 4)
- ABCA1 (ATP binding cassette subfamily A member 1)
- NR1H3 (nuclear receptor subfamily 1 group H member 3)
- FTO (FTO alpha-ketoglutarate dependent dioxygenase)
- TOMM40 (translocase of outer mitochondrial membrane 40)
- MICB (MHC class I polypeptide-related sequence B)
- GALNT2 (polypeptide N-acetylgalactosaminyltransferase 2)
- PPP4R3B (protein phosphatase 4 regulatory subunit 3B)
- FADS2 (fatty acid desaturase 2)
- FADS1 (fatty acid desaturase 1)
- TMEM258 (transmembrane protein 258)
- TCF7L2 (transcription factor 7 like 2)
- ENG (endoglin)
- HERPUD1 (homocysteine inducible ER protein with ubiquitin like domain 1)
- SAMD13 (sterile alpha motif domain containing 13)
- STOML3 (stomatin like 3)
- PKMYT1 (protein kinase, membrane associated tyrosine/threonine 1)
- DYRK1A (dual specificity tyrosine phosphorylation regulated kinase 1A)
- MC4R (melanocortin 4 receptor)
- GIT2 (GIT ArfGAP 2)
- CRTAC1 (cartilage acidic protein 1)
